RMG-I
Homo sapiens, Harmonizome dataset COSMIC Cell Line Gene Mutation Profiles

Human tumor cell line from ovarian mesonephroid adenocarcinoma. (BRENDA Tissue and Enzyme Source Ontology, BTO_0004930)

Set type: cell line
Association: gene-cell line associations by mutation of gene in cell line
Measurement: gene mutation by data aggregation

Genes (481):
AARS1 ABCC11 ABHD15 ABRA ACAA2 ACER1 ACSBG2 ACSL1 ACTBL2 ADAM17 ADAM7 ADAMTSL2 ADAR ADCY7 ADD2 ADGRD1 ADGRG7 AGAP3 ALG1 ALPK1 AMIGO3 ANKRD23 ANKRD36 APC2 APCDD1L
APH1B APOB ARHGAP11A ARHGAP17 ARHGAP21 ARHGAP28 ARHGDIG ARHGEF37 ARVCF ASPH ASRGL1 ASXL1 ATIC ATP8B3 ATP8B4 ATXN2 BBS1 BCL10 BEST1 BEST3 BRAT1 BRSK1 BTBD8 C1QTNF12 C2CD2
C6 CACNA1G CAMSAP1 CAND1 CAPN1 CAPN15 CAPN5 CAPN8 CARD9 CBX2 CCDC106 CCDC3 CCDC30 CCDC74B CCDC88C CCDC97 CCN6 CCNT1 CD86 CDK18 CEACAM5 CEBPG CELF1 CEMIP2 CEP95
CFH CHD7 CHORDC1 CLEC2B CNTN4 CNTN6 COL1A2 COL22A1 COL24A1 COLEC11 COQ7 CORIN CORO7 CPAMD8 CPEB2 CPED1 CPNE2 CPVL CREB5 CSMD1 CSMD2 CSMD3 CSPP1 CSRNP1 CYP11B2
CYP27A1 CYP2C9 CYP2D6 CYP2F1 CYP2J2 DAW1 DCC DCHS1 DDA1 DENND1C DGCR2 DHX34 DHX57 DIAPH1 DIPK1B DLEC1 DMPK DMRTB1 DNAAF2 DNAH1 DNAH10 DNAH14 DPP6 DZIP3 EHHADH
EIF3G EIF4G3 ELAC1 ENGASE EPPK1 ERF ESPN ETAA1 EXOC1 FAM193A FAM20B FAM47C FANCL FAT1 FBH1 FBN2 FBXL15 FCHSD2 FGFRL1 FICD FMN1 FOXJ3 FOXN1 FRMPD4 FUNDC2P1
GART GCA GFUS GGTLC1 GLG1 GLP2R GOSR1 GP9 GPATCH8 GPR179 GPR61 GPR84 GPRASP3 H3C13 HAUS1 HEG1 HELZ2 HERC1 HEXA HLA-B HLA-C HNRNPR HOXC8 HPSE2 HSF2BP
HSPA2 HVCN1 HYDIN IPO9 IQCB1 IRS1 ITGA3 ITGA7 ITLN1 KCNH4 KCNJ12 KCNQ1 KCTD13 KDR KIAA0930 KIAA1328 KIAA1671 KIF5B KIR3DL3 KMT2C KRABD3 KRT2 KRT28 KRT80 KRTAP10-6
KRTAP10-7 KRTAP5-10 KRTAP9-4 L2HGDH LAMA5 LAMC1 LBR LCK LDHAL6B LENG8 LGALS8 LILRA2 LILRB2 LPL LRP5 LRRC24 LRRK1 LTBP3 LUC7L LY75 LYST MAN2A2 MAP3K20 MAP3K4 MARF1
MASTL MATN2 MBD5 MDGA2 MED27 MED4 MGLL MIER2 MLH1 MOXD1 MR1 MRC2 MROH2B MT1H MTA1 MTMR6 MUC5AC MUC5B MUS81 MYO1A MYO3B MYO5A MYO9B MYOF MYORG
NACA NAV2 NBPF12 NCAN NCAPG NCAPH NCKIPSD NCOR2 NDUFV3 NEFH NELFA NLRP7 NOM1 NOTCH2NLA NPAS2 NRXN2 NSUN5P2 NUDCD1 NUFIP1 NUP160 NUP210 NUP35 OGFR OR10A5 OR13J1
OR2T29 OR4C46 OR51B6 OR6P1 OR9G1 OR9Q1 PADI4 PAGE4 PATJ PCBP4 PCDHB14 PCDHB18P PCDHB7 PCDHGA10 PCDHGC5 PCIF1 PCM1 PCNX3 PCOLCE2 PCSK5 PDPR PGF PI16 PIGS PIWIL4
PKD1 PKM PLCB1 PLCB4 PLD1 PLEC PLEKHA7 PML POLD3 POLQ POLR1A POT1 POTEG PPP2R3A PPY PRAMEF1 PRDM6 PROM2 PROZ PRPF40B PRRC2A PSEN1 PSTPIP2 PTDSS1 PTK2B
PTPRC PTPRCAP PXDNL QTRT2 RAD51AP1 RAET1G RBKS RBM12 RBM44 RC3H2 RELN RELT RFC1 RFWD3 RFX4 RGMA RGPD3 RHPN2 RIPPLY2 RNF213 ROBO3 RPL21 RPLP0 RRM2 RRP1
RRP12 RUBCN S100A1 S1PR4 SACS SCAND3 SCYL1 SDK1 SEMA3E SERPINA12 SERPINB12 SERPINB4 SERTAD3 SF3B3 SFI1 SGCG SHISA6 SIGLEC11 SLAMF8 SLC26A1 SLC29A4 SLC35C1 SLC39A3 SLC4A5 SLCO3A1
SLITRK1 SMPD4 SNHG29 SNTA1 SON SORBS3 SPARC SPATA12 SPMIP8 SPTA1 SRL SSR3 STAT6 SV2A SVIL SYNGAP1 SYNJ2 SYNPO SYNPO2L TACC2 TAF12 TAF15 TAF1L TAL1 TAS2R7
TBC1D1 TBL2 TCF7 TDRD12 TEKT1 TGFBI TGM1 TGOLN2 THOP1 THSD1 TMCO6 TMEM203 TMEM82 TMPRSS15 TNFRSF10B TNN TNS3 TRAK1 TRAK2 TRIM37 TRPM7 TRRAP TRUB1 TSGA13 TSPAN4
TUBA3C TUBA8 UBALD1 UBAP2 UBL4B UBR2 UCK1 UNC93A UQCRQ URB1 USH1C USH2A USP18 USP45 USP53 UTP20 UVRAG VCP VCX3A VN2R1P VNN1 VSTM4 WASHC2C WDHD1 WDR17
WDR27 WDR36 WDR72 WHRN WNK2 WNK3 XKR3 XRCC1 YBX3 YIF1A ZBTB43 ZBTB7C ZC2HC1C ZC3H18 ZFYVE28 ZMYM1 ZNF225 ZNF234 ZNF410 ZNF417 ZNF540 ZNF562 ZNF652 ZNF672 ZNF710
ZNF711 ZNF738 ZNF790 ZNHIT6 ZSCAN18 ZZEF1
